Organism: Homo sapiens
Source: miEAA, NPInter precursor

microRNAs (2):
- hsa-mir-1301
- hsa-mir-6807

microRNA set: MICALL1
